# mitochondrial complex III deficiency nuclear type 8

Organism: Rattus norvegicus
Source: Alliance of Genome Resources disease annotations
Evidence codes: IEA electronic annotation

A mitochondrial complex III deficiency characterized by childhood onset of progressive neurodegeneration that has material basis in homozygous mutation in the LYRM7 gene on chromosome 5q23.

Associated genes (1):
- Lyrm7 (LYR motif containing 7): implicated via orthology, IEA based on LYRM7 (Hsa), MZM1 (Sce)

Identifier: DOID:0080117
Synonyms: MC3DN8
Parent terms: is a mitochondrial complex III deficiency
